DYNLL2
Homo sapiens, miEAA, miRTarBase mature

microRNAs (87):
hsa-miR-1182, hsa-miR-1250-3p, hsa-miR-1264, hsa-miR-1266-5p, hsa-miR-128-3p, hsa-miR-130a-5p, hsa-miR-130b-3p, hsa-miR-148a-3p, hsa-miR-15a-5p, hsa-miR-15b-5p, hsa-miR-16-5p, hsa-miR-181a-2-3p, hsa-miR-192-3p, hsa-miR-194-3p, hsa-miR-195-5p, hsa-miR-19b-3p, hsa-miR-216a-3p, hsa-miR-23a-3p, hsa-miR-23b-3p, hsa-miR-23c, hsa-miR-24-3p, hsa-miR-2467-3p, hsa-miR-27a-3p, hsa-miR-27b-3p, hsa-miR-302f,
hsa-miR-3189-5p, hsa-miR-33a-3p, hsa-miR-3613-3p, hsa-miR-3664-3p, hsa-miR-3678-3p, hsa-miR-3681-3p, hsa-miR-3688-5p, hsa-miR-3691-5p, hsa-miR-3915, hsa-miR-3928-3p, hsa-miR-3978, hsa-miR-424-5p, hsa-miR-4252, hsa-miR-4263, hsa-miR-4276, hsa-miR-4287, hsa-miR-4469, hsa-miR-4496, hsa-miR-4518, hsa-miR-4524a-5p, hsa-miR-4524b-5p, hsa-miR-4635, hsa-miR-4685-3p, hsa-miR-4713-5p, hsa-miR-4738-3p,
hsa-miR-4758-3p, hsa-miR-4803, hsa-miR-497-5p, hsa-miR-5000-5p, hsa-miR-500b-3p, hsa-miR-503-5p, hsa-miR-508-5p, hsa-miR-520a-5p, hsa-miR-525-5p, hsa-miR-545-5p, hsa-miR-548c-3p, hsa-miR-5693, hsa-miR-5699-5p, hsa-miR-570-3p, hsa-miR-576-3p, hsa-miR-576-5p, hsa-miR-629-3p, hsa-miR-646, hsa-miR-6501-3p, hsa-miR-6505-5p, hsa-miR-6507-3p, hsa-miR-660-5p, hsa-miR-664a-3p, hsa-miR-6719-3p, hsa-miR-6730-3p,
hsa-miR-6757-3p, hsa-miR-6838-5p, hsa-miR-6847-5p, hsa-miR-6867-3p, hsa-miR-6888-5p, hsa-miR-7113-3p, hsa-miR-7150, hsa-miR-7977, hsa-miR-8064, hsa-miR-875-3p, hsa-miR-888-3p, hsa-miR-891a-3p
